TG(16:0/22:5(7Z,10Z,13Z,16Z,19Z)/22:5(4Z,7Z,10Z,13Z,16Z))
Homo sapiens, Harmonizome dataset HMDB Metabolites of Enzymes

Link: http://www.hmdb.ca/metabolites/HMDB44605
Set type: metabolite
Association: protein-metabolite associations by manual literature curation
Measurement: association by literature curation

Genes (34):
- PNLIPRP1 (pancreatic lipase related protein 1)
- MOGAT1 (monoacylglycerol O-acyltransferase 1)
- PNLIP (pancreatic lipase)
- APOA1 (apolipoprotein A1)
- MTTP (microsomal triglyceride transfer protein)
- SLC27A1 (solute carrier family 27 member 1)
- CPT1A (carnitine palmitoyltransferase 1A)
- LIPC (lipase C, hepatic type)
- CEL (carboxyl ester lipase)
- LPL (lipoprotein lipase)
- CPT2 (carnitine palmitoyltransferase 2)
- APOA4 (apolipoprotein A4)
- DGAT2 (diacylglycerol O-acyltransferase 2)
- LIPF (lipase F, gastric type)
- P4HB (prolyl 4-hydroxylase subunit beta)
- LIPA (lipase A, lysosomal acid type)
- PLB1 (phospholipase B1)
- PNLIPRP2 (pancreatic lipase related protein 2 (gene/pseudogene))
- APOE (apolipoprotein E)
- CPT1B (carnitine palmitoyltransferase 1B)
- CD36 (CD36 molecule (CD36 blood group))
- MGLL (monoglyceride lipase)
- PNPLA4 (patatin like domain 4, phospholipase and triacylglycerol lipase)
- LIPG (lipase G, endothelial type)
- DGAT1 (diacylglycerol O-acyltransferase 1)
- APOA5 (apolipoprotein A5)
- CETP (cholesteryl ester transfer protein)
- MOGAT2 (monoacylglycerol O-acyltransferase 2)
- PNPLA3 (patatin like domain 3, 1-acylglycerol-3-phosphate O-acyltransferase)
- CES1 (carboxylesterase 1)
- APOC3 (apolipoprotein C3)
- LIPE (lipase E, hormone sensitive type)
- APOB (apolipoprotein B)
- MOGAT3 (monoacylglycerol O-acyltransferase 3)
